Organism: Homo sapiens
Source: Rat Genome Database disease ontology annotations
Evidence codes: IAGP association of genotype and phenotype

Genes annotated directly (1):
- BAP1 (BRCA1 associated deubiquitinase 1): IAGP from OMIM; IAGP from ClinVar PMID:21874000; IAGP from ClinVar PMID:24347639; 2 more

Disease: KURY-ISIDOR SYNDROME
This disease is characterized mainly by mild global developmental delay apparent from infancy or early childhood with walking delayed by a few years and speech delay. Most patients have behavioral problems, including autism.
Identifier: DOID:9004799
Synonyms: KURIS
Parent terms: is a Developmental Disabilities
